BIOCARTA_PGC1A_PATHWAY
Homo sapiens, MSigDB 2026.2.Hs, BioCarta pathways

Regulation of PGC-1a. Peroxisome proliferator-activated receptor gamma coactivator-1 alpha (PGC-1a) is a tissue-specific coactivator that enhances the activity of many nuclear receptors and coordinates transcriptional programs important for energy metabolism and energy homeostasis. Inappropriate increases in PGC-1a activity have been linked to a number of pathological conditions including heart failure and diabetes. PGC-1a is highly expressed in metabolically active tissues including brown fat, skeletal muscle and heart. PGC-1a has been implicated in mitochondrial biogenesis in the heart and increased mitochondrial respiration in brown fat. PGC-1a is a coactivator for many factors including, CBP, Scr-1, PPARa, GR (glucocorticoid receptor), THR (thyroid hormone receptor), several orphan receptors and MEF2. This pathway illustrates two of the cofactor regulatory factors MEF2 and PPARa) and an example orphan receptor feedback inhibition loop. Glut4 is used as an example of the downstream elements leading to changes in metabolism. Ichida et al discovered the ERRa repression of PGC-1a. Their results suggest a novel mechanism of transcriptional control wherein ERR-a can function as a specific molecular repressor of PGC-1a. This suggests that other co-activators might also have specific repressors, adding another layer of combinatorial complexity in transcriptional regulation. Czubryt et al identified PGC-1 a as a key target of the MEF2/HDAC regulatory pathway and demonstrated this pathway's importance in maintenance of cardiac mitochondrial function. The linking of MEF2/HDAC provides an potential explanation for the increase in mitochondrial number observed in response to CaMK signaling.

Members (15):
- PPARA (peroxisome proliferator activated receptor alpha)
- CAMK4 (calcium/calmodulin dependent protein kinase IV)
- CAMK1G (calcium/calmodulin dependent protein kinase IG)
- CAMK1 (calcium/calmodulin dependent protein kinase I)
- ESRRA (estrogen related receptor alpha)
- PPP3CC (protein phosphatase 3 catalytic subunit gamma)
- CALM3 (calmodulin 3)
- CALM1 (calmodulin 1)
- PPP3CB (protein phosphatase 3 catalytic subunit beta)
- HDAC5 (histone deacetylase 5)
- PPARGC1A (PPARG coactivator 1 alpha)
- PPP3CA (protein phosphatase 3 catalytic subunit alpha)
- CALM2 (calmodulin 2)
- SLC2A4 (solute carrier family 2 member 4)
- YWHAH (tyrosine 3-monooxygenase/tryptophan 5-monooxygenase activation protein eta)
